Organism: Mus musculus
Source: miEAA, NPInter mature

microRNAs (3):
- mmu-miR-1197-3p
- mmu-miR-139-5p
- mmu-miR-665-3p

microRNA set: NONMMUG006159
